absence epilepsy
Homo sapiens, Alliance of Genome Resources disease annotations

An electroclinical syndrome characterized by the occurrence of generalized onset seizures that cause lapses in awareness, begin and end abruptly, typically last only a few seconds and are associated with abnormal spike-wave discharges as seen by electroencephalogram.

Identifier: DOID:0070309
Synonyms: absence epilepsies; absence seizure; Absence Seizure Disorder; Absence Seizure Disorders; absence seizures; GENERALIZED NON-MOTOR (ABSENCE) SEIZURE
Parent terms: is a electroclinical syndrome
Child terms with annotated genes: childhood electroclinical syndrome (17); adolescence-adult electroclinical syndrome (18)
Evidence codes: IDA direct assay; IEA electronic annotation

Associated genes (8):
- NPY1R (neuropeptide Y receptor Y1): implicated via orthology, IEA based on Npy1r (Rno)
- GRIN2B (glutamate ionotropic receptor NMDA type subunit 2B): implicated via orthology, IEA based on Grin2b (Rno)
- YWHAZ (tyrosine 3-monooxygenase/tryptophan 5-monooxygenase activation protein zeta): marker via orthology, IEA based on Ywhaz (Rno)
- DRD3 (dopamine receptor D3): marker via orthology, IEA based on Drd3 (Rno)
- NPY2R (neuropeptide Y receptor Y2): implicated via orthology, IEA based on Npy2r (Rno)
- NPY5R (neuropeptide Y receptor Y5): implicated via orthology, IEA based on Npy5r (Rno)
- NPY (neuropeptide Y): implicated, IDA PMID:17331209 | implicated via orthology, IEA based on Npy (Rno)
- CACNA1A (calcium voltage-gated channel subunit alpha1 A): implicated via orthology, IEA based on cacna1aa (Dre)

Further genes annotated to more specific terms (33):
BRD2, CACNA1H, CACNG2, CACNG3, CILK1, CLCN2, CNTN2, DGKD, EFHC1, GABRA1, GABRB3, GABRG2, GLUD1, GLUD2, GRIK1, HCN1, HTR7, KCNA1, KCNJ10, LGI1, LGI4, LIG1, MARCHF6, MMP9, NEFH,
PRKD1, RAPGEF2, SAMD12, SLC2A1, STARD7, TBC1D24, TNRC6A, YEATS2
